Gene list: optic atrophy
Species: Homo sapiens
Database: Harmonizome dataset HPO Gene-Disease Associations
Description: Xref MGI. (Human Disease Ontology, DOID_5723)
Link: http://compbio.charite.de/hpoweb/showterm?id=HP:0000648
Set type: phenotype
Association: gene-phenotype associations by mapping disease genes to disease phenotypes
Measurement: association by data aggregation

Genes (374):
FGFR2, BMP4, MTO1, OTX2, LETM1, RHO, TBC1D24, MTFMT, MAK, BCS1L, SOX3, CNGA1, B3GLCT, IMPDH1, PRPF6, AP1S2, UFD1, MERTK, SLC7A14, GP1BB, MEF2C, ERCC6, RPGRIP1, MT-CO3, SNRNP200,
CERKL, TBC1D7, TFG, PEX10, EIF2B3, FGFR3, MT-TH, GATA2, PAX2, MT-TQ, RPS6KA3, CRPPA, WWOX, FSCN2, KCNAB2, NDUFS7, GUCA1B, PLA2G6, AIPL1, RGR, UCHL1, DHCR7, MFN2, UBE3B, RAB3GAP2,
TMEM231, AAAS, SPG7, MT-TS2, NDUFAF6, WASHC5, GNAS, SH3BP2, KIZ, TIMM8A, RD3, LARGE1, TUB, TULP1, MBTPS2, PEX26, CLN3, ARSA, ZNF592, POMGNT1, ARL6, COX15, PEX19, TYR, CRB1,
FKTN, ARL2BP, GNAQ, PEX12, RDH12, ADA2, CEP290, RPGR, GJA1, KCNJ13, GUCY2D, ERCC3, ALG3, IDH3B, PDE6B, TCIRG1, ERCC2, CHN1, CHD7, CBS, EYS, NDUFA9, SALL4, NDUFAF2, ANKRD11,
PCARE, MT-ND1, OCA2, RAB18, WNT3, PLP1, MT-ND6, DKC1, MPLKIP, FH, PSAP, ERCC5, NR2E3, CNNM4, SETBP1, FOXRED1, NMNAT1, NAGA, PRCD, RPE65, NELFA, PROKR2, FASTKD2, GMPPA, ROM1,
ATRX, GLB1, SOST, PRPF31, SKI, GLA, ATXN7, SNAP29, CCDC22, PRPH2, CASK, VCAN, GMPPB, IMPG2, PORCN, LCA5, PDE6A, SAG, FANCB, ELP1, PRPS1, L2HGDH, ERF, RP1, SURF1,
RLBP1, BEST1, FA2H, PRDM16, SIL1, RECQL4, NALCN, NDUFA2, NBAS, ATXN1, ASPA, DNMT1, PCK1, DNAJC19, B9D1, ATP6V0A2, SEMA4A, DOCK6, TNFRSF11B, GALC, SUMF1, POLR3A, PEX2, CISD2, OFD1,
COMT, CASR, CDHR1, AUH, CLRN1, COX10, KIF11, COA5, TWNK, MT-TP, ERCC1, SOX2, NOD2, RAB23, EIF2B4, ACO2, ERCC4, TMEM67, FXN, TMEM126A, MT-ND4, EBP, ST3GAL5, CRX, ALG13,
WDPCP, PIEZO2, GNA11, CC2D2A, RAB3GAP1, PRPF8, LAMB1, CA2, TTC8, TBX1, HIRA, MTRFR, POMGNT2, PDE6G, FAM161A, RXYLT1, MT-TL1, TGFB1, NDP, MFSD8, NDUFS3, ACOX1, MAP2K1, STT3B, PDSS1,
PEX11B, WFS1, ARVCF, AMPD2, POMK, NSD2, OPA1, TUBGCP6, IKBKG, LRP4, GJC2, PEX1, PAX6, TBC1D20, RP9, DHDDS, CA4, MGP, ABHD12, MT-TW, TCTN2, PEX14, PRPF4, SLC45A2, GDF6,
CFAP418, KIF7, SEMA3E, TSC1, ARX, TWIST1, GABRD, MOGS, MC1R, DPYD, YAP1, LRAT, NFIX, CTC1, COX20, PRPF3, EIF2B5, PTPN22, C19orf12, PEX6, CLCN7, EPG5, NIPBL, ABCA4, B3GALNT2,
MKS1, MT-CO1, RNF216, TOPORS, SLC29A3, PTF1A, COL4A1, ERCC8, EIF2B2, SIX6, STAMBP, PPT1, ZNF513, SLC52A3, CNGB1, BCAP31, MMUT, FGFR1, DPM1, MT-ND5, DPM2, ATIC, ATP1A3, SMOC1, POLG,
AGXT, COX14, FKRP, STUB1, TMEM216, NDUFA12, NT5C2, PEX16, POMT2, MCOLN1, SLC52A2, OPA3, PEX5, NR4A2, COX6B1, MT-CO2, GRN, FLVCR1, PANK2, SLC25A19, EIF2B1, TACO1, POMT1, B9D2, TSC2,
PIK3CA, PRKAR1A, PDHX, RPIA, NUP62, ANTXR1, PNPLA6, RP2, NDUFA10, NEK2, TUBB4A, SNX10, MYO5A, BTD, HESX1, USH2A, RBP3, PEX3, SLC19A2, CHSY1, RBM10, MT-TS1, PROM1, CYP7B1, RPGRIP1L,
PET100, LRP5, MT-TK, BRAF, NDUFS8, SPATA7, DNM1L, IQCB1, MTPAP, MAP2K2, B3GNT1, FNBP4, VPS13B, MT-TF, NLRP3, NDUFS4, NRL, TNFSF11, KLHL7, PEX13, TSFM, PTEN, SDHA, KRAS
